regulation of non-canonical Wnt signaling pathway (GO:2000050)
Mus musculus, miEAA, GO Annotations indirect mature

microRNAs (2):
mmu-miR-15a-5p, mmu-miR-22-5p
